Organism: Saccharomyces cerevisiae S288C
Source: Gene Ontology annotations
Aspect: molecular function
Evidence codes: IBA biological aspect of ancestor; IDA direct assay; IEA electronic annotation; IMP mutant phenotype; RCA reviewed computational analysis

Genes annotated directly (1):
- LEU2: enables, IDA PMID:3071718; IMP PMID:6297759; IEA; IBA; 2 more

GO term: 3-isopropylmalate dehydrogenase activity
Catalysis of the reaction: (2R,3S)-3-isopropylmalate + NAD+ = 4-methyl-2-oxopentanoate + CO2 + NADH.
Identifier: GO:0003862
Parent terms: is a oxidoreductase activity, acting on the CH-OH group of donors, NAD or NADP as acceptor
